Organism: Mus musculus
Source: miEAA, GO Annotations indirect mature

microRNAs (13):
- mmu-miR-362-5p
- mmu-miR-1981-5p
- mmu-miR-3110-5p
- mmu-let-7b-5p
- mmu-miR-425-5p
- mmu-miR-1971
- mmu-miR-150-5p
- mmu-miR-329-3p
- mmu-miR-5125
- mmu-miR-5127
- mmu-miR-223-3p
- mmu-miR-362-3p
- mmu-miR-466q

microRNA set: heterotrimeric G-protein binding (GO:0032795)
